microRNA set: ABCA1
Species: Homo sapiens
Database: miEAA, miRTarBase mature

microRNAs (19):
- hsa-miR-106b-5p
- hsa-miR-128-3p
- hsa-miR-148a-5p
- hsa-miR-17-5p
- hsa-miR-19a-3p
- hsa-miR-20a-5p
- hsa-miR-20b-5p
- hsa-miR-26a-5p
- hsa-miR-26b-5p
- hsa-miR-27a-3p
- hsa-miR-27b-3p
- hsa-miR-302a-3p
- hsa-miR-33a-3p
- hsa-miR-33a-5p
- hsa-miR-33b-3p
- hsa-miR-33b-5p
- hsa-miR-519d-3p
- hsa-miR-613
- hsa-miR-93-5p
